endothelial cell differentiation (GO:0045446)
Danio rerio, FishEnrichr library GO Biological Process 2018

Set type: genes annotated to a Gene Ontology biological process

Genes (17):
ada2b, flt4, ilk, lama4, lclat1, meis1b, mib1, npas4l, pou3f2b, prox1a, prox2, prox3, slc2a1a, sox32, stab2, tll1, ubiad1
